fluoxetine
Homo sapiens, DSigDB

Evidence: approved drug, PubChem bioassay activity

Targets (21):
- ADRA2B (adrenoceptor alpha 2B): IC50 1.528 uM
- AR (androgen receptor): Potency 29.8493 uM
- ATXN2 (ataxin 2): Potency 14.1254 uM
- CHRM1 (cholinergic receptor muscarinic 1): IC50 3.203 uM
- CHRM3 (cholinergic receptor muscarinic 3): IC50 3.595 uM
- CHRM5 (cholinergic receptor muscarinic 5): IC50 1.358 uM
- CYP1A2 (cytochrome P450 family 1 subfamily A member 2)
- CYP2D6 (cytochrome P450 family 2 subfamily D member 6 (gene/pseudogene)): IC50 0.7 uM
- DRD1 (dopamine receptor D1): Potency 11.2202 uM
- HRH3 (histamine receptor H3): Ki 7.3 uM
- HTR2A (5-hydroxytryptamine receptor 2A): IC50 0.194 uM
- HTR2B (5-hydroxytryptamine receptor 2B)
- HTR2C (5-hydroxytryptamine receptor 2C): IC50 0.119 uM
- HTR6 (5-hydroxytryptamine receptor 6): IC50 1.661 uM
- KCNH2 (potassium voltage-gated channel subfamily H member 2): IC50 0.01 uM; IC50 0.45709 uM; IC50 1.51356 uM; IC50 3.1 uM
- SIGMAR1 (sigma receptor chaperone 1): IC50 0.499 uM
- SLC6A2 (solute carrier family 6 member 2): Ki 0.44 uM; IC50 0.563 uM; IC50 1.02 uM; IC50 1.303 uM
- SLC6A3 (solute carrier family 6 member 3): Ki 1.9 uM; IC50 4.4 uM; IC50 6.0 uM; Ki 6.0 uM
- SLC6A4 (solute carrier family 6 member 4): IC50 0.00051 uM; Ki 0.00072 uM; Ki 0.0011 uM; Ki 0.002 uM
- STK33 (serine/threonine kinase 33)
- TDP1 (tyrosyl-DNA phosphodiesterase 1): Potency 11.8856 uM
